Organism: Escherichia coli K-12
Source: Gene Ontology annotations
Aspect: molecular function
Evidence codes: IBA biological aspect of ancestor; IDA direct assay; IMP mutant phenotype

Genes annotated directly (5):
- phoB (DNA-binding transcriptional dual regulator PhoB): enables, IMP PMID:8648643
- soxS (DNA-binding transcriptional dual regulator SoxS): enables, IDA PMID:20595001; IBA
- marA (DNA-binding transcriptional dual regulator MarA): enables, IBA
- rob (DNA-binding transcriptional dual regulator Rob): enables, IBA
- greA (transcription elongation factor GreA): enables, IDA PMID:10625443

GO term: bacterial-type RNA polymerase holo enzyme binding
Binding to a component of the basal transcription machinery which is composed of a bacterial-type RNA polymerase core enzyme and a sigma factor, the minimal set of factors required for formation of the preinitiation complex (PIC) by a bacterial-type RNA polymerase.
Identifier: GO:0001108
Synonyms: basal bacterial-type RNA polymerase transcription machinery binding
Parent terms: is a RNA polymerase binding
